Organism: Saccharomyces cerevisiae S288C
Source: Gene Ontology annotations
Aspect: biological process
Evidence codes: IBA biological aspect of ancestor; IMP mutant phenotype

Genes annotated directly (24):
- ATG1 (serine/threonine protein kinase ATG1): involved in, IMP PMID:22768199
- ATG10 (E2-like conjugating enzyme): involved in, IMP PMID:22768199
- ATG12 (Atg12p): involved in, IMP PMID:22768199
- ATG13 (serine/threonine protein kinase regulatory subunit ATG13): involved in, IMP PMID:22768199
- ATG16 (Atg16p): involved in, IMP PMID:22768199
- ATG17 (protein kinase regulatory subunit ATG17): involved in, IMP PMID:22768199
- ATG18 (phosphoinositide binding protein ATG18): involved in, IMP PMID:22768199; IBA
- ATG2 (Atg2p): involved in, IMP PMID:22768199
- ATG21 (Atg21p): involved in, IBA
- ATG23 (Atg23p): involved in, IMP PMID:22768199
- ATG29 (Atg29p): involved in, IMP PMID:22768199
- ATG3 (Atg3p): involved in, IMP PMID:22768199; IBA
- ATG31 (Atg31p): involved in, IMP PMID:22768199
- ATG39 (Atg39p): involved in, IMP (part of cellular response to nitrogen starvation) PMID:26040717
- ATG4 (cysteine protease ATG4): involved in, IMP PMID:22768199
- ATG5 (Atg5p): involved in, IMP PMID:22768199
- ATG7 (Atg7p): involved in, IMP PMID:22768199
- ATG8 (ubiquitin-like protein ATG8): involved in, IMP PMID:22768199
- ATG9 (autophagy protein ATG9): involved in, IMP PMID:22768199
- HMO1 (Hmo1p): involved in, IMP PMID:31553911
- HSV2 (phosphatidylinositol-3,5-bisphosphate binding protein HSV2): involved in, IBA
- RPD3 (histone deacetylase RPD3): involved in, IMP PMID:31553911
- SIN3 (transcriptional regulator SIN3): involved in, IMP PMID:31553911
- YCS4 (condensin subunit YCS4): involved in, IMP PMID:31553911

Further genes annotated to more specific terms (25):
- ATG11 (autophagy protein ATG11)
- ATG14 (Atg14p)
- ATG15 (triglyceride lipase ATG15)
- CDC48 (AAA family ATPase CDC48)
- CHM7 (phosphatidic acid-binding protein CHM7)
- HES1 (oxysterol-binding protein related protein HES1)
- KES1 (oxysterol-binding protein KES1)
- NVJ1 (Nvj1p)
- OSH2 (oxysterol-binding protein related protein OSH2)
- OSH3 (oxysterol-binding protein related protein OSH3)
- OSH6 (oxysterol-binding protein OSH6)
- OSH7 (oxysterol-binding protein related protein OSH7)
- SHP1 (protein phosphatase regulator SHP1)
- SNX4 (Snx4p)
- SWH1 (oxysterol-binding protein related protein SWH1)
- TRS85 (Trs85p)
- VAC8 (protein anchor VAC8)
- VAM3 (SNAP receptor VAM3)
- VAM6 (Vam6p)
- VAM7 (Vam7p)
- VPS13 (membrane morphogenesis protein VPS13)
- VPS30 (beclin 1)
- VPS33 (tethering complex ATP-binding subunit VPS33)
- VPS41 (Vps41p)
- YPT7 (Rab family GTPase YPT7)

GO term: nucleophagy
A form of autophagy, by which damaged or non-essential parts of the nucleus, or even an entire nucleus is degraded.
Identifier: GO:0044804
Synonyms: autophagy of nucleus
Parent terms: is a macroautophagy
Child terms with annotated genes: piecemeal microautophagy of the nucleus (43)
